Organism: Mus musculus
Source: miEAA, miRTarBase mature

microRNAs (8):
mmu-miR-297a-5p, mmu-miR-30e-5p, mmu-miR-451a, mmu-miR-301b-3p, mmu-miR-340-5p, mmu-miR-7b-5p, mmu-miR-425-5p, mmu-miR-9-5p

microRNA set: Ppm1l
